Monosiga brevicollis: curated Gene Ontology annotations
Source: UniProt-GOA
Evidence codes: IPI physical interaction; ISS sequence or structural similarity

GDP-fucose import into Golgi lumen (biological process, GO:0036085)
- slc35c1 (GDP-fucose transporter 1): involved in, ISS

GDP-fucose transmembrane transporter activity (molecular function, GO:0005457)
- slc35c1: enables, ISS

protein binding (molecular function, GO:0005515)
- MONBRDRAFT_34232 (Ribosomal protein L2 C-terminal domain-containing protein): enables, IPI with UniProtKB:A9V7T9 PMID:23661758
- MONBRDRAFT_10973 (BZIP domain-containing protein): enables, IPI with UniProtKB:A9VAD3 PMID:23661758

Golgi membrane (cellular component, GO:0000139)
- slc35c1: located in, ISS

endoplasmic reticulum membrane (cellular component, GO:0005789)
- 22450 (DDRGK domain-containing protein 1): located in, ISS
